GO term: regulation of meiotic cell cycle
Species: Candidozyma auris
Database: Gene Ontology annotations
Description: Any process that modulates the rate or extent of progression through the meiotic cell cycle.
Identifier: GO:0051445
Synonyms: meiotic cell cycle modulation; meiotic cell cycle regulation; modulation of meiotic cell cycle progression; regulation of meiotic cell cycle progression; regulation of progression through meiotic cell cycle
Parent terms: is a regulation of cell cycle; is a regulation of reproductive process
Regulates: regulates meiotic cell cycle
Child terms with annotated genes: regulation of sexual sporulation (3); regulation of meiotic nuclear division (2); positive regulation of meiotic cell cycle (2); negative regulation of meiotic cell cycle (5); regulation of cell cycle switching, mitotic to meiotic cell cycle (3); regulation of initiation of premeiotic DNA replication (3)
Aspect: biological process
Evidence codes: IEA electronic annotation

Genes annotated directly (2):
- B9J08_004369: acts upstream of or within, IEA
- B9J08_004661: acts upstream of or within, IEA

Further genes annotated to more specific terms (12):
- B9J08_001075
- B9J08_002544
- B9J08_001348
- B9J08_002223
- B9J08_002497
- MEC1 (protein kinase MEC1)
- B9J08_005567
- B9J08_001138
- B9J08_005347
- B9J08_005136
- PDE1 (3',5'-cyclic-nucleotide phosphodiesterase PDE1)
- B9J08_003856
